Organism: Gallus gallus
Source: Gene Ontology annotations
Aspect: biological process
Evidence codes: IEA electronic annotation; IMP mutant phenotype; ISS sequence or structural similarity

Genes annotated directly (4):
- SHH (sonic hedgehog): involved in, IMP PMID:9427387
- A0A8V0ZYL9: involved in, IEA
- CTDSPL2 (CTD small phosphatase like 2): involved in, ISS
- SOX9 (SRY-box 9): involved in, ISS; IEA

GO term: growth plate cartilage chondrocyte growth
The growth of a growth plate cartilage chondrocyte, where growth contributes to the progression of the chondrocyte over time from one condition to another.
Identifier: GO:0003430
Synonyms: growth plate cartilage chondrocyte hypertrophy
Parent terms: is a chondrocyte hypertrophy; is a developmental growth involved in morphogenesis; part of growth plate cartilage chondrocyte development
